abnormal basioccipital bone morphology
Mus musculus (genes given as human orthologs), Harmonizome dataset MPO Gene-Phenotype Associations

any structural anomaly of the basilar process of the occipital bone in the base of the cranium, frequently forming a direct part of the occipital in the adult, but usually distinct in the young (Mammalian Phenotype Ontology, MP_0000079)

Link: http://www.informatics.jax.org/searches/Phat.cgi?id=MP:0000079
Set type: phenotype
Association: gene-phenotype associations from phenotyping studies of knockout mice
Measurement: association by various assays depending on phenotype

Genes (24):
RARG, BMP7, LTBP1, HOXD4, FGFRL1, ANKH, CHRD, TBX15, EVC, TMEM107, GLI2, HHAT, HOXA1, HOXA2, NKX3-2, RARB, LTBP3, TBX1, WNT9A, CDX1, DLX5, TCF15, PSEN1, SKI
